Organism: Mus musculus
Source: miEAA, miRPathDB GO Biological process mature

microRNAs (3):
- mmu-miR-713
- mmu-miR-509-5p
- mmu-miR-3078-5p

microRNA set: mitotic cell cycle phase transition
